APOLIPOPROTEIN A-II DEFICIENCY
Homo sapiens, Rat Genome Database disease ontology annotations

Identifier: DOID:9006700
Parent terms: is a lipid metabolism disorder
Evidence codes: IAGP association of genotype and phenotype

Genes annotated directly (1):
- APOA2 (apolipoprotein A2): IAGP from ClinVar
